# glomangiosarcoma

Organism: Homo sapiens
Source: Harmonizome dataset DISEASES Text-mining Gene-Disease Association Evidence Scores
Set type: disease
Association: gene-disease associations from automated text-mining of biomedical literature
Measurement: association by text-mining

Genes (21):
MUC6, CALD1, KRT14, KRT8, MLANA, F8, MUC2, TP53, KRT5, MUC5B, KRT20, BCL2, CD34, MUC1, KRT7, MB, SYP, DNTT, TAC1, NCAM1, ENO2
